GO term: rRNA (guanine) methyltransferase activity
Species: Candida albicans SC5314
Database: Gene Ontology annotations
Description: Catalysis of the reaction: S-adenosyl-L-methionine + rRNA = S-adenosyl-L-homocysteine + rRNA containing methylguanine.
Identifier: GO:0016435
Parent terms: is a rRNA methyltransferase activity
Aspect: molecular function
Evidence codes: IBA biological aspect of ancestor

Genes annotated directly (3):
- BUD23 (18S rRNA (guanine1575-N7)-methyltransferase): enables, IBA
- CAALFM_C204820WA (uncharacterized protein): enables, IBA
- SPB1 (27S pre-rRNA (guanosine2922-2'-O)-methyltransferase): enables, IBA
